Disease: Degenerative mitral valve disease
Species: Homo sapiens
Database: DisGeNET, all sources
UMLS: C3888570
Class: Disease or Syndrome

Score below 0.1, mostly text-mined (10):
ACTA2 ACAN DCN DES ECM2 FMOD LOX PECAM1 REN ESM1
